# adenoid hypertrophy

Organism: Danio rerio
Source: Alliance of Genome Resources disease annotations
Evidence codes: IEA electronic annotation

An upper respiratory tract disease characterized by the unusual growth of the adenoid tonsil; has symptom snoring, has symptom hyponasality, has symptom otitis media with effusion, has symptom mouth breathing.

Associated genes (5):
- tgfb1a (transforming growth factor, beta 1a): marker via orthology, IEA based on Tgfb1 (Rno)
- il17a/f2 (interleukin 17a/f2): marker via orthology, IEA based on Il17a (Rno)
- il17a/f3 (interleukin 17a/f3): marker via orthology, IEA based on Il17a (Rno)
- il17a/f1 (interleukin 17a/f1): marker via orthology, IEA based on Il17a (Rno)
- tnfa (tumor necrosis factor a (TNF superfamily, member 2)): marker via orthology, IEA based on Tnf (Rno)

Identifier: DOID:0060311
Synonyms: adenoidal hypertrophy; enlarged adenoids
Parent terms: is a upper respiratory tract disease
